Paraganglioma and gastric stromal sarcoma
Homo sapiens, Enrichr library Rare Diseases AutoRIF ARCHS4 Predictions

Set type: genes associated with a disease
Resource: https://amp.pharm.mssm.edu/geneshot/

Genes (200):
UHMK1, SUPT6H, TMEM43, ATP2A2, UPF1, LAMC1, PDCD6IP, NOTCH2, C1S, CHPF2, CTSL, DDR2, EXT2, RHOA, HADHB, SNX33, ECPAS, ETF1, SPTBN1, DLST, TEAD1, UBR4, ILRUN, CYFIP1, PRKACA,
RNPEP, TRIP10, JCAD, BTBD1, ITGB5, SH3GLB1, NFE2L1, TOM1, PSAP, NUCB1, PICALM, HEG1, MMP14, CCDC71, ABCD1, RAPGEF1, ABL1, SDF4, FNDC3B, CRTAP, COPA, MYO1E, SNX19, ARHGAP10, LRP1,
MGAT5, GNS, HUWE1, CYTH3, USP19, ARHGAP31, FOSL2, ITGAV, GTF2IP4, SLC39A7, CTNNA1, CLTC, GNA12, ZFP91, RHOQ, MFN2, TBC1D9B, COPG1, VPS13D, OSBP, LAMB2, TMBIM1, FYCO1, ATP13A3, MAPKAP1,
CEBPB, PTPRM, TPD52L2, ATP2B4, FLII, EPAS1, UBE3C, LAMA2, EPHX1, ABHD2, CTDSP2, CMTR1, ACO2, SLC41A1, CD81, CDC50A, ANXA11, CTNND1, CLPTM1, ISY1-RAB43, CAST, CANX, EPB41L2, SETD7, STIM1,
BPNT2, DCAF6, SPSB1, CDC42BPB, PACSIN2, COL15A1, AGPAT3, PLEKHM2, KDM3B, GPD1L, SASH1, CLIC4, C1R, ANXA7, SAMD4A, EFCAB14, LAMB1, APLP2, KIF13A, STAT3, ABCC1, FAM120A, TMEM131, ADAM9, GNG12,
TNKS2, TNS3, SQSTM1, PDE4DIP, MGAT1, ATP2C1, NAGLU, ANO6, HMGXB3, TMEM248, USP24, IL6ST, WDFY3, GPR107, ASAH1, LAMA4, NEK7, HDLBP, TIMP2, NAA50, ARFGEF2, MYO1C, PLXND1, STRN, MAPKAPK2,
MAP4, ADGRA2, EFR3A, ANGPTL2, MAFG, H6PD, CPD, TBC1D2B, SEC16A, SZRD1, TFE3, RAD23B, GRINA, BLTP2, ARHGEF11, FAM168B, TM9SF3, NDST1, SNX18, NFE2L2, PPTC7, CREG1, GANAB, ZDHHC5, PGM1,
UBR3, IL13RA1, ESYT2, TRAM1, RALGAPB, AC013461.1, NID2, DENND5A, RAB5C, LAMP1, ANXA5, SNX9, MTMR3, IGF2R, C6orf89, ATRN, OGDH, TRIP12, NOP9, SEC61A1, LHFPL2, PXDC1, BMP2K, NID1, LIMA1
